Organism: Homo sapiens
Source: miEAA, miRTarBase mature

microRNAs (7):
hsa-miR-1-3p, hsa-miR-155-5p, hsa-miR-27b-3p, hsa-miR-4511, hsa-miR-548b-3p, hsa-miR-633, hsa-miR-877-3p

microRNA set: CUL4B
